Organism: Rattus norvegicus
Source: Gene Ontology annotations
Aspect: molecular function
Evidence codes: IBA biological aspect of ancestor; IDA direct assay; IEA electronic annotation; ISO sequence orthology

Genes annotated directly (5):
- Fgf10: enables, IBA; IEA; ISO
- Fgf17: enables, IBA; ISO
- Fgf18: enables, IBA; ISO
- Fgf7: enables, IDA PMID:9843417; IBA
- Fgf8: enables, ISO

GO term: type 2 fibroblast growth factor receptor binding
Binding to a type 2 fibroblast growth factor receptor (FGFR2).
Identifier: GO:0005111
Synonyms: FGFR2 binding; heartless binding
Parent terms: is a fibroblast growth factor receptor binding
